Organism: Homo sapiens
Source: Enrichr library Rummagene signatures
Set type: gene sets mined from supplementary tables of open-access papers
Resource: https://rummagene.com/

Labelled up (16):
PTTG3P, E2F3, PCNA, CDK4, PTTG1, IL2RB, CHUK, CCNB2, MAD2L1, BUB3, CDC23, MYB, PTTG2, XBP1, ATF2, CDC20

Gene set: PMC5752532-oncotarget-08-109436-s004.xlsx-CIN Vs Normal-up-HTLV-I Infection
Study: PMC5752532
